Organism: Rattus norvegicus
Source: Gene Ontology annotations
Aspect: biological process
Evidence codes: IEA electronic annotation; ISO sequence orthology

Genes annotated directly (1):
- Trpv4 (transient receptor potential cation channel, subfamily V, member 4): involved in, IEA; ISO

GO term: blood vessel endothelial cell delamination
The process of negative regulation of cell adhesion that results in blood vessel endothelial cells splitting off from an existing endothelial sheet.
Identifier: GO:0097497
Parent terms: is a delamination
